# autosomal dominant nonsyndromic deafness 87

Organism: Homo sapiens
Source: Alliance of Genome Resources disease annotations
Evidence codes: IAGP association of genotype and phenotype

An autosomal dominant nonsyndromic deafness characterized by prelingual profound sensorineural hearing loss with inner ear anomalies, including cochlear maldevelopment, absence of the osseous spiral lamina, and/or an enlarged vestibular aqueduct that has material basis in heterozygous mutation in the PI4KB gene on chromosome 1q21.

Associated genes (1):
- PI4KB (phosphatidylinositol 4-kinase beta): implicated, IAGP

Identifier: DOID:0070606
Synonyms: Deafness, autosomal dominant 87; DFNA87; PI4KB-RELATED CONDITION
Parent terms: is a autosomal dominant nonsyndromic deafness
